Organism: Mus musculus
Source: miEAA, miRPathDB GO Biological process mature

microRNAs (1):
mmu-miR-501-5p

microRNA set: response to copper ion
